Organism: Mus musculus
Source: Gene Ontology annotations
Aspect: biological process
Evidence codes: IDA direct assay; IEA electronic annotation; IMP mutant phenotype; ISO sequence orthology; ISS sequence or structural similarity

Genes annotated directly (14):
- Asic1 (acid-sensing ion channel 1): acts upstream of or within, IDA PMID:11854527; IMP PMID:11854527; IMP PMID:11988176 | involved in, IEA
- Asic2 (acid-sensing ion channel 2): acts upstream of or within, IDA PMID:11306621; IDA PMID:11854527; IMP PMID:11854527 | involved in, IEA
- Asic3 (acid-sensing ion channel 3): acts upstream of or within, IMP PMID:11754838; IDA PMID:11854527; IMP PMID:11854527; IMP PMID:12060708; 1 more
- Ctss (cathepsin S): involved in, IEA; ISO
- Gip (gastric inhibitory polypeptide): involved in, ISO
- Gpr151 (G protein-coupled receptor 151): involved in, ISS; IEA; ISO
- Gpr31b (G protein-coupled receptor 31, D17Leh66b region): involved in, ISS; IEA; ISO
- Gpr4 (G protein-coupled receptor 4): acts upstream of or within, IDA PMID:17145776; IMP PMID:17145776 | involved in, IEA; ISO
- Gpr65 (G-protein coupled receptor 65): involved in, ISO
- Lgmn (legumain): acts upstream of or within, IMP PMID:18374643 | involved in, IMP (occurs in cerebral cortex; happens during late adult stage; occurs in kidney; occurs in hippocampal formation; happens during late adult stage) PMID:25326800; IEA; ISO
- Serpinf1 (serine (or cysteine) peptidase inhibitor, clade F, member 1): involved in, IEA
- Slc9a1 (solute carrier family 9 (sodium/hydrogen exchanger), member 1): acts upstream of or within, IMP PMID:10673550 | involved in, ISO; IEA
- Sst (somatostatin): involved in, IEA
- Trpv1 (transient receptor potential cation channel, subfamily V, member 1): involved in, ISO

Further genes annotated to more specific terms (16):
Chp1, Gnaq, Gnas, Gpr68, Kcne1, Kcnk1, Kcnk3, Kcnk4, Kcnk9, Pkd1l3, Pkd2l1, Rab11b, Rab11fip5, Scnn1a, Scnn1b, Scnn1g

GO term: response to acidic pH
Any process that results in a change in state or activity of a cell or an organism (in terms of movement, secretion, enzyme production, gene expression, etc.) as a result of a pH stimulus with pH < 7. pH is a measure of the acidity or basicity of an aqueous solution.
Identifier: GO:0010447
Parent terms: is a response to pH
Child terms with annotated genes: cellular response to acidic pH (21)
